Organism: Rattus norvegicus
Source: Rat Genome Database disease ontology annotations
Evidence codes: ISO sequence orthology

Genes annotated directly (1):
- Slc25a1 (solute carrier family 25 member 1): ISO from OMIM; ISO from ClinVar PMID:17576681

Disease: Congenital Myasthenic Syndrome 23
Identifier: DOID:9009245
Synonyms: CMS23; congenital myasthenic syndrome 23, presynaptic
Parent terms: is a congenital myasthenic syndrome
